Hoxb13 (homeobox B13)
Mus musculus, DoRothEA

Confidence scale: A (highest, curated) to E (lowest, predicted from motifs or co-expression)

Confidence C, negative mode of regulation (1):
- Tcf4 (transcription factor 4)

Confidence C, positive mode of regulation (44):
- Lnx1 (ligand of numb-protein X 1)
- Nrxn1 (neurexin I)
- Psd3 (pleckstrin and Sec7 domain containing 3)
- Mid1 (midline 1)
- Adam7 (a disintegrin and metallopeptidase domain 7)
- Ralgapa1 (Ral GTPase activating protein, alpha subunit 1)
- Sgip1 (SH3-domain GRB2-like (endophilin) interacting protein 1)
- Svil (supervillin)
- Map1b (microtubule-associated protein 1B)
- Cntn4 (contactin 4)
- Mrtfb (myocardin related transcription factor B)
- Ryr2 (ryanodine receptor 2, cardiac)
- Ctnnal1 (catenin alpha like 1)
- Nfia (nuclear factor I/A)
- Erg (ETS transcription factor)
- Tafa1 (TAFA chemokine like family member 1)
- Cop1 (COP1, E3 ubiquitin ligase)
- Exoc4 (exocyst complex component 4)
- Dlg2 (discs large MAGUK scaffold protein 2)
- Arhgap32 (Rho GTPase activating protein 32)
- Rit2 (Ras-like without CAAX 2)
- Dock4 (dedicator of cytokinesis 4)
- Trio (triple functional domain (PTPRF interacting))
- Thsd7a (thrombospondin, type I, domain containing 7A)
- Tdrd3 (tudor domain containing 3)
- Rfx3 (regulatory factor X, 3 (influences HLA class II expression))
- Ghr (growth hormone receptor)
- Epb41l2 (erythrocyte membrane protein band 4.1 like 2)
- Thrb (thyroid hormone receptor beta)
- Sema3c (sema domain, immunoglobulin domain (Ig), short basic domain, secreted, (semaphorin) 3C)
- Esrrg (estrogen-related receptor gamma)
- Pde4d (phosphodiesterase 4D, cAMP specific)
- Esr1 (estrogen receptor 1 (alpha))
- Stard13 (StAR related lipid transfer domain containing 13)
- Dnah11 (dynein, axonemal, heavy chain 11)
- Col14a1 (collagen, type XIV, alpha 1)
- Akap13 (A kinase anchor protein 13)
- Snd1 (staphylococcal nuclease and tudor domain containing 1)
- Fryl (FRY like transcription coactivator)
- Pcnx1 (pecanex 1)
- Dock9 (dedicator of cytokinesis 9)
- Numb (NUMB endocytic adaptor protein)
- Bnc2 (basonuclin zinc finger protein 2)
- Ank3 (ankyrin 3, epithelial)
